Gene list: Retropulsion MP:0010323
Species: Mus musculus
Database: Enrichr library MGI Mammalian Phenotype Level 4 2024
Set type: genes associated with a phenotype
Resource: http://www.informatics.jax.org/

Genes (9):
Kcnq1 Grid2 Prrt2 Kcnj6 Myo7a Espn Myo6 Pcdh15 Ndufs4
